TG(18:1(11Z)/18:2(9Z,12Z)/18:3(6Z,9Z,12Z))
Homo sapiens, Harmonizome dataset HMDB Metabolites of Enzymes

Link: http://www.hmdb.ca/metabolites/HMDB49394
Set type: metabolite
Association: protein-metabolite associations by manual literature curation
Measurement: association by literature curation

Genes (34):
- APOA1 (apolipoprotein A1)
- APOA4 (apolipoprotein A4)
- APOA5 (apolipoprotein A5)
- APOB (apolipoprotein B)
- APOC3 (apolipoprotein C3)
- APOE (apolipoprotein E)
- CD36 (CD36 molecule (CD36 blood group))
- CEL (carboxyl ester lipase)
- CES1 (carboxylesterase 1)
- CETP (cholesteryl ester transfer protein)
- CPT1A (carnitine palmitoyltransferase 1A)
- CPT1B (carnitine palmitoyltransferase 1B)
- CPT2 (carnitine palmitoyltransferase 2)
- DGAT1 (diacylglycerol O-acyltransferase 1)
- DGAT2 (diacylglycerol O-acyltransferase 2)
- LIPA (lipase A, lysosomal acid type)
- LIPC (lipase C, hepatic type)
- LIPE (lipase E, hormone sensitive type)
- LIPF (lipase F, gastric type)
- LIPG (lipase G, endothelial type)
- LPL (lipoprotein lipase)
- MGLL (monoglyceride lipase)
- MOGAT1 (monoacylglycerol O-acyltransferase 1)
- MOGAT2 (monoacylglycerol O-acyltransferase 2)
- MOGAT3 (monoacylglycerol O-acyltransferase 3)
- MTTP (microsomal triglyceride transfer protein)
- P4HB (prolyl 4-hydroxylase subunit beta)
- PLB1 (phospholipase B1)
- PNLIP (pancreatic lipase)
- PNLIPRP1 (pancreatic lipase related protein 1)
- PNLIPRP2 (pancreatic lipase related protein 2 (gene/pseudogene))
- PNPLA3 (patatin like domain 3, 1-acylglycerol-3-phosphate O-acyltransferase)
- PNPLA4 (patatin like domain 4, phospholipase and triacylglycerol lipase)
- SLC27A1 (solute carrier family 27 member 1)
